Organism: Homo sapiens
Source: Harmonizome dataset GAD Gene-Disease Associations
Set type: disease
Association: gene-disease associations curated from genetic association studies
Measurement: genetic association by data aggregation from genome-wide association and other genetic association studies

Genes (8):
- NR3C1 (nuclear receptor subfamily 3 group C member 1)
- CYP11B1 (cytochrome P450 family 11 subfamily B member 1)
- HLA-B (major histocompatibility complex, class I, B)
- POR (cytochrome p450 oxidoreductase)
- CYP21A2 (cytochrome P450 family 21 subfamily A member 2)
- HLA-DQA1 (major histocompatibility complex, class II, DQ alpha 1)
- HLA-DRB1 (major histocompatibility complex, class II, DR beta 1)
- CYP21A1P (cytochrome P450 family 21 subfamily A member 1, pseudogene)

Gene set: adrenal hyperplasia, congenital
